Organism: Homo sapiens
Source: Enrichr library DisGeNET
Set type: genes associated with a disease
Resource: https://www.disgenet.org

Genes (9):
EDA, HOXC13, HRAS, LMX1B, MPLKIP, MSX1, PLCD1, SLURP1, TRPS1

Gene set: Koilonychia
